Organism: Rattus norvegicus
Source: Gene Ontology annotations
Aspect: molecular function
Further genes annotated only to more specific terms: 591
Evidence codes: IDA direct assay; IEA electronic annotation; ISO sequence orthology; ISS sequence or structural similarity

Genes annotated directly (6):
- Pkd1l3 (polycystin 1 like 3, transient receptor potential channel interacting): contributes to, ISO
- Pkd2l1 (polycystin 2 like 1, transient receptor potential cation channel): contributes to, IEA; ISO
- Romo1 (reactive oxygen species modulator 1): enables, IEA; ISO
- Slc29a4 (solute carrier family 29 member 4): enables, IEA; ISO
- Trpm1 (transient receptor potential cation channel, subfamily M, member 1): enables, ISS; IEA; ISO
- Trpv1 (transient receptor potential cation channel, subfamily V, member 1): enables, IDA PMID:10201375

Genes annotated directly: enables, IEA (34):
- Trpm7 (transient receptor potential cation channel, subfamily M, member 7)
- Slc36a1 (solute carrier family 36 member 1)
- Slc38a8 (solute carrier family 38, member 8)
- Slc30a7 (solute carrier family 30 member 7)
- Slc30a2 (solute carrier family 30 member 2)
- Slc41a2 (solute carrier family 41 member 2)
- Slc38a11 (solute carrier family 38, member 11)
- Slc38a3 (solute carrier family 38, member 3)
- Slc36a3 (solute carrier family 36, member 3)
- Slc30a8 (solute carrier family 30 member 8)
- Slc38a10 (solute carrier family 38, member 10)
- Slc30a10 (solute carrier family 30, member 10)
- Slc36a4 (solute carrier family 36 member 4)
- Slc41a3 (solute carrier family 41, member 3)
- Slc41a1 (solute carrier family 41 member 1)
- Slc38a2 (solute carrier family 38, member 2)
- Trpm6 (transient receptor potential cation channel, subfamily M, member 6)
- Slc30a1 (solute carrier family 30 member 1)
- Slc38a1 (solute carrier family 38, member 1)
- Slc38a5 (solute carrier family 38, member 5)
- Slc30a5 (solute carrier family 30 member 5)
- Slc38a6 (solute carrier family 38, member 6)
- Mcoln3 (mucolipin TRP cation channel 3)
- Slc38a4 (solute carrier family 38, member 4)
- Slc38a7 (solute carrier family 38, member 7)
- Slc30a4 (solute carrier family 30 member 4)
- Slc38a9 (solute carrier family 38, member 9)
- Slc32a1 (solute carrier family 32 member 1)
- Mcoln2 (mucolipin TRP cation channel 2)
- Slc30a3 (solute carrier family 30 member 3)
- Mcoln1 (mucolipin TRP cation channel 1)
- Slc36a2 (solute carrier family 36 member 2)
- Slc30a9 (solute carrier family 30 member 9)
- Slc30a6 (solute carrier family 30 member 6)

GO term: monoatomic cation transmembrane transporter activity
Enables the transfer of cation from one side of a membrane to the other.
Identifier: GO:0008324
Synonyms: transmembrane cation transporter activity
Parent terms: is a monoatomic ion transmembrane transporter activity
Child terms with annotated genes: monoatomic cation channel activity (329); proton transmembrane transporter activity (163); solute:monoatomic cation symporter activity (119); ATPase-coupled monoatomic cation transmembrane transporter activity (58); monoatomic cation efflux transmembrane transporter activity (2); metal ion transmembrane transporter activity (446); amino acid:monoatomic cation antiporter activity (5)
